Organism: Macaca mulatta
Source: Gene Ontology annotations
Aspect: molecular function
Evidence codes: IBA biological aspect of ancestor; IEA electronic annotation

Genes annotated directly (6):
- SMPD1: enables, IEA
- ENPP7: enables, IBA; IEA
- SMPDL3A: enables, IEA
- SMPD5: enables, IEA
- SMPD3: enables, IBA; IEA
- SMPD2: enables, IEA; IBA

Further genes annotated to more specific terms (1):
SMPD4

GO term: sphingomyelin phosphodiesterase activity
Catalysis of the reaction: H2O + sphingomyelin = ceramide + choline phosphate + H+.
Identifier: GO:0004767
Synonyms: sphingomyelinase activity
Parent terms: is a phosphoric diester hydrolase activity; is a sphingophospholipase activity
Child terms with annotated genes: sphingomyelin phosphodiesterase D activity (1); acid sphingomyelin phosphodiesterase activity (1); neutral sphingomyelin phosphodiesterase activity (1)
